Bell's palsy
Homo sapiens, Enrichr library Rare Diseases GeneRIF ARCHS4 Predictions

Set type: genes associated with a disease
Resource: https://www.ncbi.nlm.nih.gov/gene/about-generif

Genes (200):
RAB3A, RUFY3, FXYD6, MINK1, IQSEC1, AQP1, TSPAN7, PLXNB3, PLD3, GPD1, HBM, PNMA1, CYB5R3, RTL8C, EXOC7, STOM, DNAJB2, ZCCHC24, TOLLIP, PHLDB1, GAS7, NDFIP1, PLPPR2, STXBP1, AQP7,
FLOT1, SYT11, TRIM8, DEFA4, ACTL6B, TNXB, TRARG1, ENTPD6, CA1, LIPE, SOX10, HBD, TRPC4AP, TNS2, MAOB, PPP2R1A, CIC, CELF3, TAGLN3, USP11, KCNIP2, GNG2, ENO2, FEZ1, PLIN1,
TUBA1A, GDI1, SUN2, PADI4, PALM, PIGQ, TUBB2A, SARAF, TMEM59L, DEFA1, GALNT15, INA, ALDH2, BPI, LRP1, CHRDL1, TRIM10, MRAS, ATAT1, PPP1R12C, ZBTB4, CLIP3, MAP2, WBP2, MAP1LC3A,
RTN3, SYNPO, BSDC1, ANGPTL2, TSPAN3, LTBP4, NUCB1, MAPK8IP3, KLC1, ZER1, THRA, SCARB2, CALCOCO1, PTPRS, DGCR2, EPAS1, MVB12B, SERINC1, AL513122.2, CEACAM8, SOD3, SORBS1, ACTR1A, ST6GALNAC6, RHOB,
DAB2IP, CRY2, RAB11B, RAPGEF3, ECM2, SGSM2, VAT1, CCL14, SFXN3, CD99L2, ASPNAT, CIRBP, RUSC2, AC255361.1, APLP1, ACO2, APBB1, NDRG4, TOM1L2, ADORA1, CRMP1, ACAP3, SPTAN1, CAMP, ATP6V0A1,
ARHGAP33, RHBDD2, LTF, HIP1R, PNPLA2, CDC42EP4, CLEC3B, FMOD, ATP6AP1, MAPRE3, RALGDS, RAB6A, DEFA3, IGSF8, CD81, CD5L, HDAC5, RETN, TERF2IP, TSPO2, NBL1, CLSTN3, SEPTIN5, RAMP3, HTRA3,
ATP6V0E2, MMP8, ADD1, PIP5K1C, RNASE3, CRIP2, PPP2R5B, MLLT11, RTN1, MAP4, LIMS2, PTGDS, AOC3, LPL, GABARAPL1, SEMA3G, PACS2, MXD4, LTBP3, ARL8A, ACHE, CYGB, CTIF, NISCH, ALAD,
ADIPOQ, ABR, C1QTNF1, ATN1, CSRP1, PRG3, TNK2, GPIHBP1, H6PD, LAMB2, S100B, DPYSL5, DEFA1B, TUBB2B, RRAGA, HBB, IFIT1B, PCBP4, MAGED1, TNS1, BLCAP, DCTN1, MYO15B, MAN2C1, PGLYRP1
